interleukin-20 receptor complex
Homo sapiens, Gene Ontology annotations

A protein complex composed of an alpha and a beta receptor subunit and an interleukin ligand. In human, Interleukin-19, -20 and -24 bind IL20RA/IL20RB receptor subunits and Interleukin-20 and -24 bind IL22RA1/IL20RB receptor subunits.

Identifier: GO:0030876
Synonyms: IL-20 receptor complex
Parent terms: is a plasma membrane signaling receptor complex
Aspect: cellular component
Evidence codes: IPI physical interaction

Genes annotated directly (4):
- IL20 (interleukin 20): part of, IPI PMID:20864382; IPI PMID:22802649
- IL20RA (interleukin 20 receptor subunit alpha): part of, IPI PMID:22802649
- IL20RB (interleukin 20 receptor subunit beta): part of, IPI PMID:20864382; IPI PMID:22802649
- IL22RA1 (interleukin 22 receptor subunit alpha 1): part of, IPI PMID:20864382
